Disease: polycystic kidney disease 7
Species: Homo sapiens
Database: GenCC gene-disease validity submissions
Identifier: MONDO:0031062

Genes (1):
- ALG5 (ALG5 dolichyl-phosphate beta-glucosyltransferase): limited (autosomal dominant, Ambry Genetics); strong (autosomal dominant, Ambry Genetics); strong (autosomal dominant, Labcorp Genetics (formerly Invitae)) PMID:35896117; strong (autosomal dominant, PanelApp Australia) PMID:35896117
